Organism: Homo sapiens
Source: Gene Ontology annotations
Aspect: biological process
Evidence codes: IDA direct assay; IMP mutant phenotype

Genes annotated directly (1):
- NLRP1 (NLR family pyrin domain containing 1): involved in, IDA PMID:22665479; IMP PMID:27662089; IMP PMID:31484767; IDA PMID:33243852; 4 more

GO term: NLRP1 inflammasome complex assembly
The aggregation, arrangement and bonding together of a set of components to form a NLRP1 inflammasome complex.
Identifier: GO:1904784
Synonyms: NALP1 inflammasome complex assembly; NALP1 inflammasome complex formation; NLRP1 inflammasome complex formation
Parent terms: is a canonical inflammasome complex assembly
